GO term: cellular response to interferon-beta
Species: Sus scrofa
Database: Gene Ontology annotations
Description: Any process that results in a change in state or activity of a cell (in terms of movement, secretion, enzyme production, gene expression, etc.) as a result of an interferon-beta stimulus. Interferon-beta is a type I interferon.
Identifier: GO:0035458
Synonyms: cellular response to fiblaferon; cellular response to fibroblast interferon
Parent terms: is a response to interferon-beta; is a cellular response to cytokine stimulus
Aspect: biological process
Evidence codes: IBA biological aspect of ancestor; IEA electronic annotation

Genes annotated directly (2):
- A0A286ZSP8: involved in, IEA; IBA
- MNDA (myeloid cell nuclear differentiation antigen): involved in, IEA; IBA

Genes annotated directly: involved in, IEA (12):
CAMK2A, CDC34, HTRA2, IFNAR1, IFNAR2, IFNB1, IRF1, OAS1, PNPT1, TRIM6, UBE2G2, UBE2K
